Organism: Drosophila melanogaster
Source: FlyBase phenotype annotations (phenotypic class, or the anatomical structure affected)

Genes whose perturbation gives this phenotype (2):
- GluRIIA (Glutamate receptor IIA): GluRIIA<JA1> PMID:34285221
- unc-4 (unc-4): unc-4<DBD> PMID:32216875

Further genes annotated to more specific terms (14):
alphaCOP, ben, Ca-alpha1T, cac, Fas2, hiw, nAChRalpha7, Nlg1, per, Smn, Svip, TER94, tim, tx

Phenotype: adult motor neuron
Any motor neuron of the adult.
Identifier: FBbt:00048235
Parent terms: is a motor neuron; is a adult efferent neuron
Child terms with annotated genes: flight muscle motor neuron (12); adult persistent motor neuron (1); leg muscle motor neuron (4)
